empty sella syndrome
Homo sapiens, Rat Genome Database disease ontology annotations

A condition when the SELLA TURCICA is not filled with pituitary tissue. The pituitary gland is either compressed, atrophied, or removed. There are two types: (1) primary empty sella is due a defect in the sella diaphragm leading to arachnoid herniation into the sellar space; (2) secondary empty sella is associated with the removal or treatment of PITUITARY NEOPLASMS.

Identifier: DOID:3642
Synonyms: empty sella syndromes; Empty Sella Turcica; Empty Sella Turcicas; Empty Sella Turcica Syndrome; Primary Empty Sella Syndrome; secondary empty sella syndrome
Parent terms: is a syndrome; is a pituitary gland disease
Evidence codes: EXP inferred from experiment; IAGP association of genotype and phenotype

Genes annotated directly (2):
- VSX1 (visual system homeobox 1): EXP from CTD PMID:15051220
- LAMB1 (laminin subunit beta 1): IAGP from ClinVar
